Pallidum, dorsal region
Mus musculus, Enrichr library Allen Brain Atlas

Set type: genes expressed above or below the brain average in a brain structure
Resource: http://www.brain-map.org/

Up-regulated or higher (301):
Aass, Abca9, Acbd7, Acer1, Acer3, Acvr1c, Acy1, Adamts4, Adarb2, Adcy10, Adcy5, Adora2a, Alg8, Alk, Ambn, Ankrd53, Apln, Apol6, Aqp5, Araf, Arhgap23, As3mt, Aspa, Atad2b, Atp8b3,
Aurkc, Bbs10, Bcl11b, Bcr, Birc7, Bmper, C10ORF90, C11ORF74, C11ORF94, C14ORF93, C19ORF38, C20ORF173, C3ORF14, C3ORF70, Cacng4, Catsperb, Cbr3, Ccdc116, Ccdc27, Ccdc33, Ccl20, Ccng2, Ccnj, Cd4, Cd44,
Cd5, Cd80, Cd9, Cdc42ep2, Cdk19, Cenpw, Chmp1b, Clca2, Clic4, Clip4, Coch, Comt, Cpa3, Cpne5, Crabp1, Creb5, Crisp2, Csrp1, Cxcr4, Cyp2s1, Cyth2, Dbndd2, Dcbld2, Ddx59, Dlx6,
Dock10, Drd1, Drd2, Dusp29, Ebf4, Eif2a, Elfn1, Emx1, Enpp6, Ergic2, Esrrg, Evi2a, Evx2, Fabp4, Fbxl8, Fcgbp, Ffar2, Flrt3, Foxi2, Frmd8, Gabrd, Gabrg1, Galnt6, Gamt, Gata3,
Gbx1, Gjc3, Gjd4, Gnal, Golga7, Gpa33, Gpr33, Gpr6, Gpr83, Gpr88, Gprin3, Gpx1, Gsg1l, Hexb, Hoxb8, Htr1b, Ifng, Igfals, Il27ra, Il36g, Il5ra, Inf2, Irak4, Isl1, Isoc1,
Itga5, Itk, Ivns1abp, Kcna4, Kcnj2, Kcnq5, Kdm3a, Klf8, Kprp, Lancl3, Lef1, Lhx6, Lingo3, Lmo7, Lrrtm4, Lss, Ltv1, Lzic, Magi3, Mboat1, Mchr1, Mcm4, Mcoln2, Med20, Mef2a,
Megf10, Meis2, Mfng, Mia2, Mme, Mn1, Mnx1, Mrps16, Mst1, Mthfd2l, Mtrr, Mycbp, Myo15a, Myo1d, Naglu, Nanog, Napsa, Nat8, Ncaph, Ngfr, Npat, Npc2, Npepl1, Nrip2, Ntrk1,
Olfml1, Olig1, Opalin, Opn1sw, Oprd1, Or10s1, OR5J2, Or6a2, OR7C1, Otop3, Otos, Pard3, Pbx1, Pcdhb3, Pdcd1, Pde10a, Pde7b, Pdyn, Pgm5, Pheta2, Pigb, Pik3c2b, Pir, Plcxd3, Plekhb1,
Plekhg1, Pmepa1, Poli, Polr1f, Ppp1r2, Prrt4, Prss41, Pttg1ip, Pyroxd2, Rab31, Rasd2, Rasgrp2, Rasgrp4, Rasl11a, Rassf10, Rgs2, Rgs20, Rgs9, Rhoh, Ric8b, Rps6ka5, Rtkn, S100g, Samd5, Sap30bp,
Scfd2, Scin, Scube3, Sdhc, Sema3c, Sema3e, Senp8, Serpina9, Sgk2, Sgms2, Six6, Slc16a8, Slc17a3, Slc23a1, Slc25a13, Slc25a26, Slc35d3, Slc40a1, Slc44a1, Smad4, Smagp, Smyd1, Sowaha, Sox10, Spast,
Spc24, Speg, Spg7, Spn, Spsb2, Sra1, Stard9, Stk26, Strn, Sun2, Syce1, Sycp1, Sytl4, Tacr1, Tbc1d8, Tcp11x2, Tdrd1, Tecta, Tmc4, Tmem120b, Tmem164, Tmem17, Tmem8b, Tmprss11d, Tnni1,
Tomm70a, Tprg1, Traip, Trim59, Trim65, Trmt2b, Trpc5, Trpm1, Trpc7, Tsen34, Tspan2, Ucma, Ufsp1, Unc5b, Vegfc, Wdr5, Wdr64, Wfdc5, Wfs1, Zfp473, Zfp641, ZNF189, ZNF595, ZNF623, Zp2,
Zswim6

Down-regulated or lower (300):
Grp, Abt1, Adam33, Adcy7, Adcyap1, Ahctf1, Akr1d1, Alkbh3, Ankrd49, Apoc2, Aqp9, Ar, Arhgap15, Arhgdig, Arid5b, Arpc2, Art5, Tat, Atg7, Bace2, Barx2, Bbox1, Bdnf, Bet1, Bex3,
Bmp10, Bok, Borcs5, Btn1a1, C10ORF32, C16ORF54, C17ORF74, C22ORF23, C2ORF42, C8ORF37, Cabp4, Cacna1g, Calb2, Casp2, Catsper3, Cavin2, Ccdc28b, Ccdc38, Ccl17, Ccne2, Cdc7, Cdk2ap1, Cebpg, Cept1, Cetn3,
Chchd4, Chfr, Chmp2b, Cib3, Clybl, Cmtm4, Cnih2, Cnrip1, Col5a2, Col9a1, Cpne1, Cpsf4l, Cr1l, Crlf2, Crmp1, Crygn, Csnk1g2, Cspp1, Ctf1, Cubn, Cul4b, Cxcr2, Cyb5d1, Cyp2e1, Daxx,
Dctd, Ddx3x, Ddx55, Det1, Dgke, Disp3, Dmrt2, Dmtf1, Dnaaf5, Dnajc5g, Dnase1l1, Dpm2, Dpm3, Dppa4, Drc3, Dtx1, Ebf2, Eddm3b, Edem1, Eif3k, Elp2, Emg1, Emilin2, Entr1, Ephb3,
Erc1, Etfb, Ets1, Fads2, Fam170b, Fam53c, Fastkd5, Fcho2, Fnip2, Folr2, Fut4, Galns, Gata2, Ggcx, Golga5, Grm2, Gtf3c2, H13, Hck, Hdac7, Hecw1, Hmgcs2, Hormad1, Hoxb6, Hoxc6,
Hsd11b2, Hsd3b7, Ifnk, Ift172, Ift81, Igfbp5, Igsf1, Il1r2, Ints12, Jph2, Kat8, Kcnj6, Kcnmb1, Kctd21, Kdm6a, Kif12, Kirrel2, Klhl14, Klhl34, Lad1, Lats1, Lctl, Letmd1, Lmna, Lox,
Lpcat1, Lyrm1, Lztfl1, Mafk, Mageb16, Map2k2, Map2k3, Mapk11, Mccc1, Metap1, Minpp1, Mmaa, Mogat1, Morn1, Mrgprg, Ms4a7, Msl3, Myb, Ndufb4, Nkg7, Noazfp, Npr2, Nr1d1, Nrg4, Nrn1,
Ntf5, Ntng1, Ntrk3, Nubp2, Nudcd2, Nufip1, Nup205, Nxph4, Or4n5, Or6n1, Orai1, Otx1, P2ry14, P3h1, Pak4, Palm3, Pcbd2, Pcdhac1, Pcdhgb1, Pcsk1, Pgc, Phospho2, Pik3ap1, Pilra, Pkd2l1,
Pla2g10, Plce1, Pnoc, Pou2f3, Ppih, Ppm1g, Prkn, Prmt7, Prnp, Ptcra, Pxmp4, Rabl3, Ralgps2, Rbm17, Rbm38, Rd3, Rfx1, Rhbdf1, Rnf144a, Ros1, Rsu1, Scamp4, Sec24b, Sell, Slamf9,
Slc16a10, Slc16a9, Slc19a2, Slc35d1, Slc35f5, Slc38a4, Slc38a5, Slc38a7, Slc5a1, Slc61a1, Slc67a2, Slc7a6os, Lat2, Slit2, Smarcd2, Smoc1, Snap29, Snrnp35, Socs3, Sowahb, Spef1, Sprr1a, Srd5a3, SULT1C3, Susd2,
Susd3, Tbc1d23, Tbc1d8b, Tbck, Tbx6, Tcea3, Tespa1, Tgfb1, Tgfb3, Tjp3, Tlr9, Tmed3, Tmem150c, Tmprss12, Tnn, Tonsl, Tor1a, Tram2, Trib1, Trmt11, Ttn, Tymp, Uap1l1, Ubash3a, Ube2d3,
Ubl4a, Unc13c, Upf2, Usp15, Usp21, Utp3, Vangl2, Veph1, Vhl, Vill, Vkorc1, Wbp2nl, Wfikkn1, Yars2, Yipf2, Zcchc2, Zdhhc19, Zfp1, Zfp518b, Zfp628, Zfp661, Zfp711, Zmym4, ZNF208, ZNF778
